Alanine, aspartate and glutamate metabolism
Saccharomyces cerevisiae, YeastEnrichr library KEGG 2019

Set type: genes taking part in a curated pathway

Genes (31):
AAT1, AAT2, ADE12, ADE13, ADE4, AGX1, ALT1, ALT2, ARG1, ARG4, ASN1, ASN2, ASP1, ASP3-1, ASP3-2, ASP3-3, ASP3-4, CPA1, CPA2, GAD1, GDH1, GDH2, GDH3, GFA1, GLN1,
GLT1, NIT3, PUT2, UGA1, UGA2, URA2
